# positive regulation of T cell mediated immunity

Organism: Bos taurus
Source: Gene Ontology annotations
Aspect: biological process
Evidence codes: IEA electronic annotation

Any process that activates or increases the frequency, rate, or extent of T cell mediated immunity.

Genes annotated directly (1):
- ZBTB1 (zinc finger and BTB domain containing 1): involved in, IEA

Further genes annotated to more specific terms (42):
A0A3Q1NAG4, AZGP1, BoLA, BOLA-DRA, CD1A, CD1B5, CD1D, CD1E, CD81, CYRIB, DENND1B, E1BI37, FADD, FBXO38, FZD5, G3N2K2, G3X693, G3X7K3, G3X886, IL12B, IL18, IL18R1, IL1B, IL23A, IL4,
LOC100336795, LOC512672, LOC783508, MR1, NECTIN2, NLRP3, P13752, P13753, RSAD2, STX7, TBX21, TRAF2, TRAF6, ULBP13, ULBP17, ULBP21, ZP3

Identifier: GO:0002711
Synonyms: positive regulation of T lymphocyte mediated immunity; positive regulation of T-cell mediated immunity; positive regulation of T-lymphocyte mediated immunity; up regulation of T cell mediated immunity; up-regulation of T cell mediated immunity; upregulation of T cell mediated immunity
Parent terms: is a positive regulation of lymphocyte mediated immunity; is a regulation of T cell mediated immunity; is a positive regulation of adaptive immune response based on somatic recombination of immune receptors built from immunoglobulin superfamily domains
Regulates: positively regulates T cell mediated immunity
Child terms with annotated genes: positive regulation of type IV hypersensitivity (1); positive regulation of T cell mediated cytotoxicity (27); positive regulation of T cell cytokine production (13); positive regulation of T cell mediated immune response to tumor cell (2)
